Organism: Homo sapiens
Source: miEAA, HMDD precursor

microRNAs (2):
hsa-mir-25, hsa-mir-21

microRNA set: Anaplastic Astrocytoma
